Set: Kinesins
Species: Homo sapiens
Database: Harmonizome dataset Reactome Pathways 2024
Link: https://reactome.org/PathwayBrowser/#/R-HSA-983189
Set type: pathway
Association: protein-pathway associations from curated pathways
Measurement: association by literature curation

Genes (61):
- CENPE (centromere protein E)
- KIF11 (kinesin family member 11)
- KIF12 (kinesin family member 12)
- KIF13B (kinesin family member 13B)
- KIF15 (kinesin family member 15)
- KIF16B (kinesin family member 16B)
- KIF18A (kinesin family member 18A)
- KIF18B (kinesin family member 18B)
- KIF19 (kinesin family member 19)
- KIF1A (kinesin family member 1A)
- KIF1B (kinesin family member 1B)
- KIF1C (kinesin family member 1C)
- KIF20A (kinesin family member 20A)
- KIF20B (kinesin family member 20B)
- KIF21A (kinesin family member 21A)
- KIF21B (kinesin family member 21B)
- KIF22 (kinesin family member 22)
- KIF23 (kinesin family member 23)
- KIF25 (kinesin family member 25)
- KIF26A (kinesin family member 26A)
- KIF26B (kinesin family member 26B)
- KIF27 (kinesin family member 27)
- KIF2A (kinesin family member 2A)
- KIF2B (kinesin family member 2B)
- KIF2C (kinesin family member 2C)
- KIF3A (kinesin family member 3A)
- KIF3B (kinesin family member 3B)
- KIF3C (kinesin family member 3C)
- KIF4A (kinesin family member 4A)
- KIF4B (kinesin family member 4B)
- KIF5A (kinesin family member 5A)
- KIF5B (kinesin family member 5B)
- KIF5C (kinesin family member 5C)
- KIF6 (kinesin family member 6)
- KIF9 (kinesin family member 9)
- KIFAP3 (kinesin associated protein 3)
- KIFC1 (kinesin family member C1)
- KIFC2 (kinesin family member C2)
- KLC1 (kinesin light chain 1)
- KLC2 (kinesin light chain 2)
- KLC3 (kinesin light chain 3)
- KLC4 (kinesin light chain 4)
- RACGAP1 (Rac GTPase activating protein 1)
- TUBA1A (tubulin alpha 1a)
- TUBA1B (tubulin alpha 1b)
- TUBA1C (tubulin alpha 1c)
- TUBA3C (tubulin alpha 3c)
- TUBA3E (tubulin alpha 3e)
- TUBA4A (tubulin alpha 4a)
- TUBA4B (tubulin alpha 4b)
- TUBA8 (tubulin alpha 8)
- TUBAL3 (tubulin alpha like 3)
- TUBB1 (tubulin beta 1 class VI)
- TUBB2A (tubulin beta 2A class IIa)
- TUBB2B (tubulin beta 2B class IIb)
- TUBB3 (tubulin beta 3 class III)
- TUBB4A (tubulin beta 4A class IVa)
- TUBB4B (tubulin beta 4B class IVb)
- TUBB6 (tubulin beta 6 class V)
- TUBB8 (tubulin beta 8 class VIII)
- TUBB8B (tubulin beta 8B)
